Organism: Homo sapiens
Source: DisGeNET, all sources
Class: Disease or Syndrome

Score below 0.1, mostly text-mined (16):
- AVP (arginine vasopressin)
- ADM (adrenomedullin)
- CD59 (CD59 molecule (CD59 blood group))
- ACE (angiotensin I converting enzyme)
- EDN1 (endothelin 1)
- GNAS (GNAS complex locus)
- MBL2 (mannose binding lectin 2)
- NOS3 (nitric oxide synthase 3)
- NPY (neuropeptide Y)
- PRKCE (protein kinase C epsilon)
- SLC6A2 (solute carrier family 6 member 2)
- TNF (tumor necrosis factor)
- ARIH1 (ariadne RBR E3 ubiquitin protein ligase 1)
- GNG2 (G protein subunit gamma 2)
- GPR174 (G protein-coupled receptor 174)
- NLRP3 (NLR family pyrin domain containing 3)

Disease: Familial neurocardiogenic syncope
UMLS: C1836438
